BRD-K51490254
Homo sapiens, Probes & Drugs

Targets (4):
- HDAC1 (histone deacetylase 1): cellular pActivity 4.41
- HDAC2 (histone deacetylase 2): biochemical pActivity 4.52
- HDAC6 (histone deacetylase 6): biochemical pActivity 7.24; cellular pActivity 5.51
- HDAC8 (histone deacetylase 8): biochemical pActivity 6.94
